Gene set: WP_FATTY_ACID_BETA_OXIDATION_STREAMLINED
Species: Mus musculus
Database: MSigDB 2026.2.Mm, WikiPathways
Description: Fatty acid beta oxidation streamlined
Exact source: WP3588

Members (32):
- Acadl (acyl-Coenzyme A dehydrogenase, long-chain)
- Acadm (acyl-Coenzyme A dehydrogenase, medium chain)
- Acads (acyl-Coenzyme A dehydrogenase, short chain)
- Acadvl (acyl-Coenzyme A dehydrogenase, very long chain)
- Acat1 (acetyl-Coenzyme A acetyltransferase 1)
- Acsl1 (acyl-CoA synthetase long-chain family member 1)
- Acsl3 (acyl-CoA synthetase long-chain family member 3)
- Acsl4 (acyl-CoA synthetase long-chain family member 4)
- Acsl5 (acyl-CoA synthetase long-chain family member 5)
- Acsl6 (acyl-CoA synthetase long-chain family member 6)
- Cd36 (CD36 molecule)
- Cpt1a (carnitine palmitoyltransferase 1a, liver)
- Cpt1b (carnitine palmitoyltransferase 1b, muscle)
- Cpt2 (carnitine palmitoyltransferase 2)
- Decr1 (2,4-dienoyl CoA reductase 1, mitochondrial)
- Echs1 (enoyl Coenzyme A hydratase, short chain, 1, mitochondrial)
- Eci1 (enoyl-Coenzyme A delta isomerase 1)
- Fabp1 (fatty acid binding protein 1, liver)
- Fabp2 (fatty acid binding protein 2, intestinal)
- Fabp3 (fatty acid binding protein 3, muscle and heart)
- Fabp4 (fatty acid binding protein 4, adipocyte)
- Fabp7 (fatty acid binding protein 7, brain)
- Hadh (hydroxyacyl-Coenzyme A dehydrogenase)
- Hadha (hydroxyacyl-CoA dehydrogenase trifunctional multienzyme complex subunit alpha)
- Hadhb (hydroxyacyl-CoA dehydrogenase trifunctional multienzyme complex subunit beta)
- Slc25a20 (solute carrier family 25 (mitochondrial carnitine/acylcarnitine translocase), member 20)
- Slc27a1 (solute carrier family 27 (fatty acid transporter), member 1)
- Slc27a2 (solute carrier family 27 (fatty acid transporter), member 2)
- Slc27a3 (solute carrier family 27 (fatty acid transporter), member 3)
- Slc27a4 (solute carrier family 27 (fatty acid transporter), member 4)
- Slc27a5 (solute carrier family 27 (fatty acid transporter), member 5)
- Slc27a6 (solute carrier family 27 (fatty acid transporter), member 6)
